Organism: Homo sapiens
Source: Human Phenotype Ontology gene annotations

Genes with this phenotype in their diseases (3):
- POLG (DNA polymerase gamma, catalytic subunit): Spinocerebellar ataxia with epilepsy (ORPHA:254881, frequent)
- TBC1D2B (TBC1 domain family member 2B): neurodevelopmental disorder with seizures and gingival overgrowth (OMIM:619323, 2/4)
- TRIM8 (tripartite motif containing 8): focal segmental glomerulosclerosis and neurodevelopmental syndrome (OMIM:619428, 1/1)

Further genes annotated to more specific terms (2):
- ZFHX3 (zinc finger homeobox 3)
- TFE3 (transcription factor binding to IGHM enhancer 3)

Phenotype: EEG with occipital epileptiform discharges
Focal epileptiform EEG discharges recorded in the occipital region.
Identifier: HP:0033720
Parent terms: is a EEG with focal epileptiform discharges
Child terms with annotated genes: EEG with occipital sharp slow waves (1); EEG with occipital focal spikes (1)
